galanin-activated signaling pathway
Sus scrofa, Gene Ontology annotations

The series of molecular signals generated as a consequence of the peptide neurotransmitter galanin binding to a cell surface receptor.

Identifier: GO:0090663
Synonyms: galanin-activated signalling pathway
Parent terms: is a neuropeptide signaling pathway
Aspect: biological process
Evidence codes: IBA biological aspect of ancestor; IEA electronic annotation

Genes annotated directly (2):
- GALR3 (galanin receptor 3): involved in, IBA; IEA
- GALR2 (galanin receptor 2): involved in, IEA
